Set: Failure Of Tooth Eruption MP:0000121
Species: Mus musculus
Database: Enrichr library MGI Mammalian Phenotype Level 4 2024
Set type: genes associated with a phenotype
Resource: http://www.informatics.jax.org/

Genes (17):
Clcn7, Csf1, Csf1r, Fos, Mitf, Nkx2-3, Ostm1, Pax9, Pthlh, Slc4a2, Snx10, Spi1, Src, Tcirg1, Tnfrsf11a, Tnfsf11, Traf6
